# SEC14L2

Organism: Homo sapiens
Source: Harmonizome dataset Pathway Commons Protein-Protein Interactions
Set type: interacting protein
Association: protein-protein associations from low-throughput or high-throughput protein-protein interaction data
Measurement: association by data aggregation

SEC14-like 2 (S. cerevisiae). This gene encodes a cytosolic protein which belongs to a family of lipid-binding proteins including Sec14p, alpha-tocopherol transfer protein, and cellular retinol-binding protein. The encoded protein stimulates squalene monooxygenase which is a downstream enzyme in the cholesterol biosynthetic pathway. Alternatively spliced transcript variants encoding different isoforms have been identified for this gene. [provided by RefSeq, Oct 2008] (NCBI Entrez Gene Database, 23541)

Genes (3):
- PIK3CG (phosphatidylinositol-4,5-bisphosphate 3-kinase catalytic subunit gamma)
- PRKACA (protein kinase cAMP-activated catalytic subunit alpha)
- UBC (ubiquitin C)

Link: http://www.ncbi.nlm.nih.gov/gene/23541
